PMC4625378 F2
Homo sapiens, Enrichr library PFOCR Pathways 2023

Study: PMC4625378
Set type: genes read from a pathway figure of a published paper
Resource: https://pfocr.wikipathways.org/

Genes (9):
CERS1 CERS2 CERS3 CERS4 CERS5 CERS6 DES SMS SMS-PS
